# positive regulation of ferroptosis

Organism: Macaca mulatta
Source: Gene Ontology annotations
Aspect: biological process
Evidence codes: IBA biological aspect of ancestor; IEA electronic annotation

Any process that activates or increases the frequency, rate or extent of ferroptosis.

Genes annotated directly (1):
- TMEM164 (transmembrane protein 164): involved in, IBA; IEA

Genes annotated directly: involved in, IEA (9):
KCTD10 HDAC3 DHCR7 LAMP2 HSPA8 SMURF2 LOC699292 ACSL4 PCK2

Identifier: GO:0160020
Parent terms: is a positive regulation of programmed cell death; is a regulation of ferroptosis
Regulates: positively regulates ferroptosis
